Relations of Homo sapiens NR2F2 in MSigDB transcription factor motif sets, through Pathway Commons

NR2F2 controls expression of A1CF; ABTB2; ACOT8; ADAMTS19; ADGRA2; AGPS; AOC2; AP1B1; ARFGEF2; ARHGEF7; ARL6IP1; ARRDC1-AS1; ASXL1; ATAT1; ATN1; ATP5PO; BAALC; BABAM2; BCAM; BIN3; BLTP3A; BNIP3; BOK; BPIFA2; C14orf132.
NR2F2 controls expression of C1orf116; C2CD2L; CALHM1; CALM1; CBLN4; CCL15; CCP110; CDIN1; CDK16; CDX1; CELF3; CKAP4; CKMT1A; CKMT1B; CLCN2; CLCNKA; CLDN10; CLDN15; CLIP3; CLRN3; CNOT9; CNTFR; CRABP2; CSF2; CSRNP3.
NR2F2 controls expression of CTAG2; CUTA; DCHS1; DCTN1; DCTN2; DIDO1; DIS3L; DMD; DNAJA2; DNMT3A; DPF3; DUSP3; EEF1B2; EFEMP1; EFNB3; EIF4G1; EMG1; ERBB2; ESRRA; F12; FAM20C; FANCB; FBLN1; FGF9; FGFR3.
NR2F2 controls expression of FKBP5; GBF1; GDNF; GDPD2; GOLGA4; GRPEL1; GTF3C2; HIBADH; HMGCS2; HNF1A; HOXA3; HOXB3; HOXB6; HOXC13; HOXD3; HS6ST2; HSD17B8; HSPD1; HSPE1; ID1; IFFO1; IGF2BP1; INHBC; INSR; KCNE5.
NR2F2 controls expression of KCNK10; KIF6; KRTAP15-1; KTN1; LAMP2; LGI4; LMO3; LMOD3; LMX1B; LRP1; LRRN1; LYSMD1; MAP2K3; MAP3K11; MAP3K20; MARK2; MASP2; MED8; MICAL2; MIR22HG; MLST8; MOSPD1; MOSPD2; MREG; MRPL11.
NR2F2 controls expression of MSRB1; MTTP; MYH10; NCDN; NDUFS1; NEDD9; NET1; NEUROG2; NFE2L2; NFE2L3; NHERF4; NPHP4; NPSR1-AS1; NR2C1; NR2F1; NR2F6; NR4A1; NRAP; NUDCD1; NUDT22; OTUD7B; OVOL1; PAK1IP1; PAK4; PAN2.
NR2F2 controls expression of PAPLN; PAX7; PCBP4; PCDH7; PDLIM7; PDZK1; PFN1; PGF; PHB2; PIPOX; PLA2G2F; PLCD4; PLEC; PLPPR1; PNPLA2; POLR2H; POU5F1; PPARGC1A; PPP1R14D; PPTC7; PRDM1; PRDM16; PRMT1; PRODH2; PRR14.
NR2F2 controls expression of PRR7; PRRX2; PSMF1; PTCHD4; PTH1R; PTPRG; RAPGEF6; RASAL1; RBBP6; RBKS; RBMS1; REST; RPRD1B; RTN4; RTP3; SATB1; SCNM1; SEC16B; SEC22B; SELENOI; SELENOM; SHFL; SLC23A3; SLC25A1; SLC25A35.
NR2F2 controls expression of SLC25A51; SLC39A5; SLC7A7; SLC7A9; SLTM; SMG5; SMTN; SMYD5; SNAP25; SOD1; SOX5; SPEF1; SPSB2; SRSF6; SS18; SSH2; STMN2; STOML2; SYT4; TCN2; TIMELESS; TLK2; TMED4; TMEM79; TNNI1.
NR2F2 controls expression of TOM1L2; TOMM70; TP53; TREX1; TRPT1; TTI1; TTYH1; TTYH2; U2AF1L4; UBE2K; UBE2R2; UQCR10; USP12; USP37; VCL; VTA1; WBP2NL; WDR81; WFIKKN2; WRAP53; YBX2; YPEL3; ZBTB12; ZBTB40; ZBTB45.
NR2F2 controls expression of ZFHX3; ZIC4; ZNF597; ZSWIM3.
NR2F2 has its expression controlled by AHR; BPTF; CEBPA; E2F1; EGR1; EGR2; EGR3; ESR1; FOXA1; FOXJ1; FOXO4; GATA1; GATA4; GATA6; GFI1; GTF2A1; GTF2A2; GTF3A; HAND1; HIF1A; HLF; HNF4A; HOXA9; LEF1; MAZ.
NR2F2 has its expression controlled by MECOM; MEIS1; MYOD1; PDX1; PITX2; POU2F1; POU3F1; PPARA; REL; RELA; RORA; SMAD3; SP1; SPZ1; SRF; ZBTB14; ZNF384.